Organism: Gallus gallus
Source: Gene Ontology annotations
Aspect: molecular function
Evidence codes: IBA biological aspect of ancestor; IEA electronic annotation; ISS sequence or structural similarity; TAS traceable author statement

Genes annotated directly (1):
- PKLR: enables, TAS; IEA; IBA; ISS

GO term: pyruvate kinase activity
Catalysis of the reaction: ADP + H+ + phosphoenolpyruvate = ATP + pyruvate.
Identifier: GO:0004743
Parent terms: is a phosphotransferase activity, alcohol group as acceptor
